# Unfavorable response of muscle weakness to acetylcholine esterase inhibitors

Organism: Homo sapiens
Source: Human Phenotype Ontology gene annotations

Lack of improvement of muscle strength in response to administration of an acetylcholine esterase inhibitor.

Genes with this phenotype in their diseases (3):
- LAMB2 (laminin subunit beta 2): Synaptic congenital myasthenic syndrome (ORPHA:98915, frequent)
- COL13A1 (collagen type XIII alpha 1 chain): Synaptic congenital myasthenic syndrome (ORPHA:98915, frequent)
- COLQ (collagen like tail subunit of asymmetric acetylcholinesterase): Synaptic congenital myasthenic syndrome (ORPHA:98915, frequent)

Identifier: HP:0030203
Synonyms: Unfavourable response of muscle weakness to acetylcholine esterase inhibitors
Parent terms: is a Response to drugs acting on neuromuscular transmission
